Organism: Bos taurus
Source: Gene Ontology annotations
Aspect: biological process
Evidence codes: IBA biological aspect of ancestor; IEA electronic annotation; ISS sequence or structural similarity

Genes annotated directly (2):
- PGS1 (phosphatidylglycerophosphate synthase 1): involved in, IEA; IBA
- TAMM41 (TAM41 mitochondrial translocator assembly and maintenance homolog): involved in, IEA; IBA; ISS

GO term: cardiolipin biosynthetic process
The chemical reactions and pathways resulting in the formation of cardiolipin, 1,3-bis(3-phosphatidyl)glycerol.
Identifier: GO:0032049
Parent terms: is a phosphatidylglycerol biosynthetic process; is a cardiolipin metabolic process
